GO term: intramolecular phosphotransferase activity
Species: Candida parapsilosis CDC317
Database: Gene Ontology annotations
Description: Catalysis of the transfer of a phosphate group from one position to another within a single molecule.
Identifier: GO:0016868
Synonyms: intramolecular transferase activity, phosphotransferases; phosphomutase activity; phosphotransferase activity, with regeneration of donors, apparently catalyzing intramolecular transfers
Parent terms: is a intramolecular transferase activity
Aspect: molecular function
Evidence codes: IEA electronic annotation

Genes annotated directly: enables, IEA (5):
AGM1, GPM1, CPAR2_807930, GPM2, PGM2
